Organism: Homo sapiens
Source: Harmonizome dataset CTD Gene-Disease Associations (part 2 of 3)
Set type: disease
Association: gene-disease associations by manual literature curation
Measurement: association by literature curation

Genes, continued:
CCKBR, CAMK2D, GTSE1, MT1G, TBXAS1, PSMC4, MYLK, TGFBR1, WNT6, GPC2, PWP2, RPGRIP1, CHCHD2, C8G, RESP18, BRD1, SMYD1, WDR45B, ACSM5, KCNJ10, XPO7, POLR1A, HOXB2, CPSF1, CREBL2,
SIX5, IFT27, VGLL3, BICC1, NCOA2, FKBP1A, PCSK9, PROCR, HSD17B3, GUCY1B1, AOC1, LMCD1, NOLC1, TMEM97, IL7, PAQR9, ARPP19, EBF1, ACSM3, PUS1, KDM5B, PARP14, NME7, MATR3, MAL2,
IL12RB1, RAB32, DPP3, GPX7, GIPC2, HTR2C, PMP22, ROCK1, EPHA2, NOX1, CLIC4, MT1E, WARS1, GRIA2, WIPI1, ADORA2B, PDCD4, SLC22A3, GALNTL6, GBA3, ADAM19, RFC2, AADAC, LIMCH1, ENTPD1,
PSMD8, DACT2, STBD1, ARHGEF2, GALNT1, HEXA, SLC20A2, COLEC12, OSBPL1A, HIBCH, GAS2, COX8A, TFF2, PAM, NCOA3, HSD17B4, HPX, JAK1, SULF2, GRM5, PLAGL1, DPP4, FBXO11, FXR2, VPS29,
ARHGAP20, RUFY2, SYTL5, OTX1, MARVELD1, MARCHF5, CPPED1, CPNE1, LRP12, GFUS, PPM1E, PPM1M, TEX2, ZMYM6, TYMS, RET, PTGES, PTCH1, PSMB4, CYP26B1, SMOX, EFNB2, ADH4, ANGPT1, GNAI2,
PRKAR2A, MARCO, APEH, SLC25A30, LYZ, DEK, ENDOD1, MMP11, ARL4D, CENPI, STEAP1, ASGR1, TSHZ1, ADRM1, PSD3, PRICKLE1, RALGDS, C1QC, MAPKAPK2, TMSB10, GRIN2C, FADD, ADRA1B, KYAT3, ISLR,
ENTPD4, TRIM26, ZNF217, AGPAT5, ALG13, GTF2A2, JAM3, DDX27, TCIM, SUSD4, NAGA, BLZF1, PLEKHG3, IL15RA, FGGY, EID3, LTV1, AIMP2, USP47, STUB1, PI4KB, DAG1, AUH, NUP153, CSTA,
RALA, POLE, DDAH2, DYRK2, ATP5MC3, PAK3, BBX, FRY, FTH1, RXRA, ABCG5, SLC11A2, IL33, TEK, SLC25A4, ITGA2, MFGE8, CGA, CYP11B1, SFR1, CDH18, SHANK2, AP1S1, CARHSP1, CBX3,
SLC47A1, NTSR1, PSMA7, ANGPTL2, FXYD3, FGF8, FNDC3B, VAMP8, PIGR, ACP3, ARPC2, CYP39A1, RPL10A, THRSP, PCSK4, HLA-DMB, IGSF10, CBX2, DOCK11, ATAD5, NSL1, CCL21, DIABLO, MGST2, KIF1B,
WNK4, G6PC3, HOXB9, TXNDC17, MAP2K3, BMP6, MCU, RAB2A, SUSD3, SERPINE2, HOMER1, SYBU, SPOCK3, ATP6V1H, COX6B2, CXCL14, CSN2, SERPINA7, OIP5, ABLIM1, N4BP2L1, EEF1D, PTPN3, TYRO3, F13A1,
REEP6, RARRES2, HMGCL, IFITM2, OAS1, MBD1, SLC12A3, DLK1, SLC41A2, BST2, CYP24A1, CALCA, ALDH3A2, ALDH1A3, MAFG, OSGIN1, PARK7, SMAD2, UGT1A10, UGT1A9, XRCC5, RASD1, LIFR, JMJD6, EXOSC2,
SLC7A8, TFDP2, CCNH, SLC38A4, DDX21, WWTR1, ARRDC2, CRYL1, PZP, TOPBP1, SUCLG2, PTPN18, SYT2, NGLY1, SKA3, DRD2, ZFPM2, CDH16, STAB2, FBXL5, RIOX2, QSER1, ZFX, MLF2, DR1,
CACNB2, TRAM2, MYOM1, VEZF1, MARCHF2, WTAP, RUNDC3B, ANKRD22, ARHGEF1, TMEM38A, GRAMD2B, MMP10, HMGA1, TUBB6, ZNF697, CHAMP1, JPT1, NCOA4, COX6A2, CD52, UBE2D3, PFKFB4, TNFSF4, ARHGAP11A, RNF41,
RRAS, SPRY4, TRIM16, PCDHB16, CLIP1, SMARCA2, MIGA1, TSPAN8, ELOVL3, RRS1, UBD, CYB5R3, SHC1, BEX4, GAS2L1, RAPGEF6, CD27, CHIC2, CREB3L2, TMEFF1, SSR4, H4C9, PHC3, MORC3, ASH1L,
RNF141, SLC38A10, PRCP, ABCA3, RASSF3, PRX, RAB1A, PRMT3, CEP68, NECAB1, EIF2B3, HNF4G, PTPRM, SERTAD4, LRRC8C, PRR11, TIMM10, ATP5PB, GMPR, RAB3C, CNNM3, HBG1, PYGL, UPP1, TRH,
ATP2B1, ADCY5, NID2, VAV3, P2RX4, ANP32E, DKK3, NOG, PDCD5, EI24, PLCE1, TRIB2, PLP2, TJP2, SDCBP, RPS15, PTPRO, CGREF1, IQGAP1, SEPHS2, PTGR1, ITGAV, HSPA4L, CISH, DUT,
MYH6, CFTR, PPAT, BBOX1, ADAM8, UBE2L6, RECK, ABHD2, SCPEP1, SULT1C2, SET, RBM39, KNSTRN, HPCAL1, SLC5A6, MEOX2, AQP4, NDRG2, EPHA3, H2AJ, MIS18A, GYS1, ADAMTS7, ANO3, TTC23,
RPL18A, CDC42EP5, SIPA1L1, MOBP, GALNS, LIN7B, CDYL, WDR3, HDAC7, NANS, GNG8, WDR72, MYL12A, NAP1L5, ACAD11, THEM6, RHOJ, HOXB6, FEM1B, CAP1, RPL36, LRPPRC, DENND5A, ZDHHC14, SMARCA1,
KAT14, PHKA2, ARID4A, UTS2, SPAG4, SCN4B, THRA, EFCAB11, CLRN3, SNX19, GIMAP1, ARHGAP30, GFOD2, TOP3B, ITGA7, SYP, LRP8, HSD17B11, CLIC1, PRF1, PAPPA, CTTN, PLAAT3, CACYBP, NDUFV2,
SGO1, CDKN2D, CCPG1, SLC16A10, CKM, SLC9A1, TBX3, RPS7, SLC31A1, AKR1B1, CAPN1, RASGRP1, RPS27, ALDH3B1, TFAP2A, IFIH1, RHOU, MAP2K5, SFXN1, DICER1, COL8A1, E2F7, SYK, ATP2B2, DDX17,
BAZ1A, PGLS, LYPD1, TRAK1, CSRNP2, XK, PHF1, CNKSR3, PEG10, PREPL, PIK3C2G, FUT4, SLC66A2, SPIN4, ELL3, CDK13, NAPA, SHB, SENP1, PARM1, LYNX1, UBE2V2, AIG1, MTDH, PTPRU,
POLR2F, C1QTNF5, CLSTN1, TSPAN2, DDIAS, STX1B, AK5, NRIP1, RAD51AP1, WT1, LCAT, FANCI, TGFB1I1, DSP, STEAP4, RPS3A, MEF2A, PTPRK, ST3GAL5, TNNC1, AGER, FOXM1, GNAS, NACC2, TSPAN12,
BCL2L14, CBLL1, WDR6, GAR1, SCX, RCOR2, PLXNC1, TTLL12, VIL1, SPTBN2, CLK3, HLA-E, NUMB, STEAP3, FAM110B, TCEAL8, CPSF6, VAMP4, BABAM2, FGD1, TANC1, RPL18, ARID4B, ABHD11, HCFC1,
SRP72, GPX6, SLC38A2, HTR1B, MAD2L1, ADA, FAT2, PEX5L, SNRPB2, PTK7, ADAMTSL5, OLFM4, INTS11, SCARF1, COPS9, DOHH, LPAR2, AGBL2, FAM216A, PEX26, RBM41, CTF1, OGA, EIF3B, MAP4K4,
ACADS, GK, CRIP1, TTPA, CORO1A, CMBL, CCL8, POU2F1, THBS2, STK39, HTRA2, TP63, SOD3, CALM2, CDCA7, NPY1R, GRK5, ELL2, HAO2, ACTG1, PROC, PHACTR2, DLGAP4, SBSPON, WNT10A,
RFFL, AVIL, MRPL18, NRIP3, SSR2, PSMD3, ARHGAP24, ATP6V0A1, ARPC4, AKTIP, CELSR1, ASCL2, SLC25A23, SPINT1, APCDD1, KISS1R, HJV, MTA1, ARPP21, TOR1A, DNAJC1, SNAP29, ATP6V0E2, SRSF7, TM6SF1,
UGT2A3, PHLDB2, ATF7IP, LAMTOR2, PILRA, UXS1, STAMBPL1, ECHDC1, DEPDC1, AVP, EPCAM, TUBB, HSPB8, MYL9, ELK1, EIF2A, AGXT, STOM, ERO1A, HNMT, CXADR, STAT5B, FBN2, DNAJA2, TTC3,
NR1H2, COL4A2, NPTXR, RELT, TTLL5, LCN12, CASKIN1, FAM217B, CAPSL, LETMD1, PAQR4, SREK1IP1, RPP21, ADAT1, CELA1, PSENEN, PIGN, KCNA1, GLIPR2, ABLIM3, SPART, RTN1, PPA2, GDPD5, PXMP4,
WNT2B, SNN, BCKDK, CDH8, IPO5, MMP3, ITPK1, TMEM45B, ANXA8, RPL35A, UCHL5, MSRB1, SLC35B1, ACIN1, PDE7B, PRODH2, PPP1R15B, PITPNM1, ARF3, ZIC1, CREB3L3, PGRMC2, HNF1B, KIF5A, SNU13,
ITGAX, C4B, TRIM2, NT5DC2, H19, FZD2, CHAF1A, APLN, NIBAN1, MDH2, PEPD, RBPMS, SLC19A1, GRIA1, TIPARP, RAD50, ARC, MT1F, SHMT1, HNRNPH1, MRC1, PRODH, KPNB1, H2AC6, ILK,
MTSS1, PPM1D, VDAC2, CPEB3, GAS2L3, ACTN2, EEIG1, SOSTDC1, PLPBP, PLLP, MYADM, LRRN3, CMTM6, KANK1, FZD8, TMEM45A, ETV1, CDR2, CEP57, MCC, PNKD, SLC15A4, PHB2, SEC23B, METRNL,
DNMT3L, DEPTOR, RERG, MYH14, HEBP1, COPE, SAMD9L, SPATA20, RPN1, NFKBIB, SPHK1, STC2, PTGER4, SOX9, LRP2, SIRPA, ANP32A, PRKACB, RHOC, TES, LAMC1, VTN, GBE1, RPL13, SORL1,
F8, BGN, MT1X, EIF4E, TMEM168, EIF4EBP3, PTDSS1, TBCA, GRIP1, PIEZO2, NUDT3, CORT, VSTM2L, ARK2C, IAH1, GMEB1, ERI1, POLR2B, CYP4V2, STARD7, PDK2, UBE2J1, SLC25A36, CDH22, CHCHD6,
CYP2C18, HAMP, ONECUT1, MCTP1, NDC1, ABHD6, SAR1A, GALNT7, CENPH, RBM33, MYL7, SNTG2, GALR2, DNASE1, RHPN2, CA8, EFNA3, CPT1B, CCRL2, BTD, MYCBP, CRYZ, BBS4, PTP4A3, PLEKHA5,
TIFA, CCNT2, RFWD3, IDS, WIPF1, SOCS5, SYT12, TRIOBP, LY6E, SLC1A6, GOT2, PDGFB, ABCG1, NR4A3, EP300, USP18, TXNL1, SLC4A4, PTPN6, SLC25A25, TDO2, SAA3P, MX2, SELENOW, BCAR1,
GABRA1, CD40, AKR1A1, PBLD, KLC1, RNF128, SLC32A1, HCRT, MR1, RNF19B, CLK4, RHBDF2, PIN1, CD302, KIF14, NPR2, CTPS2, JCHAIN, GNAZ, LMO4, NME3, IFNAR2, PDLIM4, GPR155, DEDD,
NELL2, CYB5R1, SMOC1, FNTA, SUB1, PHLDB1, MSH3, FH, TMOD1, GIPC1, YWHAB, DYNLL1, RACK1, CALD1, MTF1, ACO1, IL17A, SYT9, CYFIP1, SCRIB, CYP4X1, B4GALNT4, FCRLA, SLC4A8, FZD10,
TMEM130, MAB21L1, SCML2, ESYT3, NEUROG1, B4GALT7, SLITRK4, VTCN1, RPE, SLC35E1, NEUROD4, RGS7BP, PLCXD3, PWWP3B, RAB11FIP5, EXPH5, TBC1D24, KIF13A, SIGMAR1, RGS5, OGT, EFEMP1, MITF, CCN5, H1-0,
EOMES, DNPH1, RAB27A, CNBP, SRSF11, CLYBL, THNSL2, CBX4, SH3BGRL, PPP2R1B, HSPB7, RPIA, ABHD1, TNRC6A, GEMIN4, DNAJB5, CDK16, GABPA, ATP1B2, FOXA3, CD200, RBPJ, COX7A2, RPS11, TLE1,
CSDE1, MPDZ, USP3, PHF20L1, P4HB, IL6ST, FGFR3, BTG3, APOC1, LGALS3BP, RBM3, NTRK1, PODXL, GUSB, CDC37, SPRED1, MRAP, ZMIZ1, ZBP1, MALT1, BCL6B, GMDS, PTBP3, AHSA1, WDR26,
SLC25A27, CCDC80, RETREG1, JDP2, CELF1, BAZ1B, PTPRR, RBBP7, SCAMP1, SEPHS1, RLIM, KNG1, CDKN2C, ORM2, DYNC1LI1, PSMA1, NPR3, CRTAM, ARFRP1, WBP2, GRIN3B, LRRC34, BTF3L4, SHE, TGFBRAP1,
SCAF4, DIRAS2, SMARCD1, ENOPH1, PAPLN, GGT6, KIN, MRAP2, BNC1, CALCOCO1, FBXO6, FGD5, TAF10, TMPRSS4, BEND7, CCDC175, ADAM20, CCL4, XKR7, JAK2, MAP3K5, CDCA2, DEPP1, IER2, ISG20,
CCR7, LPCAT3, QPCT, LHX2, PLD3, PPID, RAD54B, PTPN21, BMPER, PKIA, DSCC1, KNL1, KPNA4, KPNA3, CALML4, FGF12, GALNT10, REEP5, UPF3B, IRX3, TIE1, NPTX2, MYO10, BMP5, SMURF2,
FCGRT, ESPN, CD163, PGAM2, TENT5C, TFEC, SRPRA, FGFBP1, CLDN11, USP7, TLR2, COL5A2, SNAI2, REG1A, MYO19, PSMD11, TUG1, ABTB2, PRM1, DNAJC10, EDF1, RGS19, NUFIP1, LY75, TNRC18,
MAPK8IP1, DISP2, VIPR1, STK35, TAX1BP1, COQ9, SGTA, CSNK1E, SH3RF2, GNAT1, SLC39A3, ATG10, IFI44L, PDLIM3, HGS, AKR1C4, SCGB3A2, ENAH, CFHR1, DNAJC6, PMPCA, NDUFS3, TENT4A, FNTB, WNT11,
ELOB, TBC1D7, DOK5, SEC62, LTB4R2, ERGIC1, HERC6, PCDH10, TMEM134, CHMP2A, TBCK, FAM53B, AP4E1, CHAD, TCF15, CENPV, GCC2, GLRA3, NAGS, OGDHL, NDRG3, AZI2, TEX9, RPF2, SMPD3,
DHRS4, SLC6A9, NUCB2, CSK, CDT1, CPE, ABCD3, HMGA2, PPARGC1B, NDC80, SLC22A5, UGT2B7, LNPEP, PIMREG, RSRC2, RIN2, NFATC4, EFHD2, RPS24, RPL8, RPA3, MPZL1, HLA-C, TRPM4, PMS1,
CDC27, LPP, PRDM2, ITIH2, SYNGR1, RAPH1, ZFAND5, BCAT2, MSI2, TFR2, G2E3, SFXN2, MCCC2, PCYOX1, FUCA1, ELF1, RHOBTB3, MYOG, NNAT, APOBEC3B, SF3B1, CAVIN1, OGDH, TGM1, CD69,
PSMC5, TALDO1, GNAI1, ADD3, CSDC2, MIR15B, TAMALIN, CCL28, KCNJ13, DNAH8, CYP4A22, PNCK, GPR137C, CD6, RNF24, GPX5, EPB41L1, TSR1, BRWD3, SPOP, OPRK1, ZHX3, ZNHIT6, EIF3D, TOMM7,
KCNK12, SPIN1, LOXL4, GPR107, SH3RF3, MYBPC2, G3BP2, SMAP1, TRIM35, GOLGA5, ARFGAP3, POLR2L, CCDC88C, RGMB, STX16, PHF10, SLC25A33, NFYA, CTSE, EXT1, OMD, PRRX1, ARL4C, NRGN, SPAG9,
MYO1E, PPP1R2, TJP3, NDUFA3, SLBP, PPP1R1A, CXXC5, NCALD, RIT1, CYP3A7, PCCA, WNK3, PTPN11, SLC8A1, MSH4, CA3, DUSP10, MECP2, IL3, C12orf57, IL7R, HTRA1, COA8, UGT2B15, CHEK2,
NTRK2, SYNCRIP, KRT17, LIPE, FMO3, OPRM1, ADCY6, NUCKS1, SERPINB8, CRABP1, MRPL12, KISS1, NMT2, DNAJC12, RGS10, CALCRL, XPO1, CD34, PRDM1, TAX1BP3, PMVK, GTPBP2, RPL32, SARS1, SIRT3,
FETUB, NAB1, IRF8, GMPS, MAPK7, PCP4L1, YPEL5, AKR7A3, CCR2, GCG, BCL3, RELN, GRIA3, COL11A1, MYLK2, ZNF367, NELFA, PDIA2, SNRPF, GZMK, CHMP4B, UNKL, LHPP, F13B, SLC75A1,
TUT4, SH3GLB2, ISL1, SORCS2, CNTLN, KRTCAP2, GNG3, IRF2BPL, AMDHD2, HOXD10, GPR176, ZNF395, KIF1C, XPO5, OGFOD1, MYO9A, CYSTM1, AFMID, TRDN, RLN1, PMF1, HDHD2, ARSJ, SLC16A8, SS18,
EP400, ZBTB2, ADCYAP1R1, USH1C, PKNOX2, RTCA, PEX7, PLCXD1, SUPT3H, RBM43, PPM1J, H2AC21, CARM1, USP43, GPRASP3, TMEM106A, TGDS, HBB, CPEB4, BRIP1, SLK, PLAC8, LRP5, ARHGAP29, CPD,
GABRD, SLC27A5, YY1, HMGN3, GNAO1, TACC1, OGN, SIRT2, SSTR3, KRT23, TM4SF4, CAMP, GNL3, LHFPL6, MAPRE1, PLEC, MYBL1, CRYM, AKAP1, COX7B, HEBP2, TNIK, TXN2, F2RL1, MUC1,
CRAT, ECHS1, EIF5A, SOCS1, RBL1, ACTN4, VSNL1, HNRNPAB, PDPN, MLXIPL, RANGAP1, EDN2, GRK3, NEK6, PGM3, PFN1, FLOT1, CENPU, LATS2, TAF1D, XAF1, ARHGEF3, CLTC, RPL15, MYO6,
NUP58, ITPR2, RAB3D, CXCL13, UGT1A8, INPP4A, FRYL, TREH, URI1, KIF21A, FNDC1, MGAT3, BCAS1, SYMPK, FAM171B, FILIP1, YIF1A, DLX4, CILP, POPDC1, IGFBPL1, HINT2, SVEP1, SIN3B, ARHGEF39,
RASAL1, IRAG1, SLC60A1, SLC36A1, RILPL2, TLNRD1, UBAC1, TSPYL4, RREB1, MRTO4, DLL4, MICALL1, MICALL2, ARHGEF5, PIGC, ACOT8, SART3, IKBKG, PHLDA2, FCRL5, SYCP2, ASXL3, RASGRP4, ARL16, SMIM1,
PADI6, ACTBL2, PCDHB4, ZNF202, ISM2, PKD2L2, SLC17A4, FBXO43, FBXL13, COMMD6, APOC2, SMAD6, LMNA, DPYD, CHRNA3, UBE2L3, TANK, ARID5B, SARDH, UBE2H, CCT7, FABP7, PSMA6, RNPEP, RRBP1,
DPP7, DIO2, IL15, FHL1, EGLN3, REL, ECI1, CEMIP, CCL11, KCNC3, ELMOD3, FGF6, PALB2, SIK2, ELF4, UBXN1, PDE1C, CLDN15, SLC8B1, SGSM3, ACSS3, B4GALNT1, WDR47, SCFD2, DYNC2LI1,
LAPTM4B, PAQR8, IGSF11, TMEM86A, ADAM22, CREB3, MAP4K3, MAP4K5, FLOT2, YME1L1, TUBB1, TYRP1, CALN1, FN3K, SAP30L, RCHY1, EPC2, QARS, SCAND1, SIN3A, PRSS16, CNOT7, NOP16, ARPC5, PCMTD2,
FUBP1, RASL11B, PLEKHF1, SSR1, SPTLC2, PYGB, CYLD, SLC16A7, SON, NRTN, SQOR, ALDH4A1, NSF, KCND2, ESCO2, PSPH, KRAS, SDC2, LAMC2, RPL5, BSCL2, CAVIN2, LSR, KCNJ11, CLCA1,
PTBP1, GGH, SMO, UBE2N, PTGFR, PKP2, RIDA, LY86, DTYMK, ORC1, PPM1B, PPP2R2A, FEN1, MAFB, OXT, CPXM1, CTXN1, TMED7, TP53BP2, STON2, RAB40B, TMCC3, TRIP6, NSD1, TM9SF2,
PGM5, KCTD5, MMACHC, SMARCB1, MS4A6A, SETD4, FGF3, NDUFB7, NRDC, PEX16, AP1M1, TMT1B, CRBN, PRELP, CUTC, ELF5, FOXL2, CADPS, U2AF1, TUBA3E, HEMK1, HCN3, ING2, MTMR6, PBRM1,
TEX261, RAB38, PPP2R2C, BHLHA15, EAF1, ARCN1, MARS2, KCMF1, TBC1D15, CERS5, PHYHD1, LDLRAD4, GET1, CYP4B1, SDC1, HACD2, MCOLN1, FMN2, SOX7, HELLS, SEMA3E, ARL8B, TMEM106C, SLC22A2, NANOG,
TSKU, H4C16, CYC1, MAP4, ACY1, GRINA, CSF2RB, DMAC2L, FZD4, TOMM20, ATP2A1, PSIP1, ALS2, HES6, TYROBP, STXBP5L, AUP1, TMEM132E, CCDC8, EID2B, HEMGN, ST18, TXNDC15, HMG20B, KBTBD6,
RBMS2, BEND6, CASP12, PLA2G7, APOC3, IRF7, PROM1, MTHFR, EVI2A, FANCA, HNRNPA3, ATP5IF1, STX3, LHCGR, RBL2, KCNQ2, USP14, RORC, KLF15, EXOC4, RAPGEF5, PGPEP1, MOK, B9D1, NRARP,
UBL3, ACOX3, MRM3, KANK4, FZD9, PTPA, ERP27, CGGBP1, FSTL3, MFNG, EIF3I, RALB, LANCL1, GOLIM4, GTPBP1, ATP8B2, COX11, MFAP5, PEX14, OSBPL2, ATPAF1, GAK, CPNE3, CETN2, MEP1B,
PPIL4, CEMIP2, PRR16, OPCML, ANKRD28, GPSM1, SH3BP4, CASZ1, YIPF5, SFPQ, SULT2A1, PLA2G6, FANCG, HNRNPA1, FZD1, RAPGEF4, RIOK3, APOA5, TRAF4, RPL31, RHEB, FBLN2, CBLB, DDR1, TCF7L2,
FGL2, STK17B, TRAP1, HEXB, SELL, THRB, ZBTB44, SEC61A1, OSR1, CDH23, LSM6, ATP10D, GATAD1, MBTD1, GARS1, ERO1B, F10, SEH1L, REC8, ARHGAP45, TSPAN18, PMEPA1, AK3, RGN, NRBP2,
EIF3A, ANGPTL6, MMP17, SLC10A2, GMPPA, GYS2, LGALS8, BMP1, HLA-DRB5, NMNAT1, SMURF1, CCT4, PPTC7, PON3, SEPTIN8, MVK, CD4, CD2, RCOR1, UQCRC2, MTHFD1, RPL10, GZMA, NAV1, ATP2B3,
GLI1, CELA2A, NLN, RPS2, STX12, KCNQ5, MARK1, NFYC, GATAD2A, MBOAT1, PITPNB, IMPDH1, AKAP8L, GREM2, DDX50, MTHFD2L, CHDH, CDC73, MED14, OSBPL8, SEPTIN6, PPM1K, TRIP10, SLC2A6, NR0B2,
NKAIN2, ITGA10, ITGA11, RHBDL1, DNAJC27, NLRP5, NALF2, MMP27, ZBTB39, TDRD6, BRINP3, DRAXIN, ATP6V1G2, MVB12A, L3MBTL4, HCP5, TBC1D32, CWC22, KLHL11, PRAG1, SYPL2, DNAJB12, TTC32, ZBTB26, TTLL4,
AKR1C1, PDZD11, DIS3L, MGAT4A, GRAMD2A, FLAD1, NEFM, MYB, ACSS2, NASP, ADH5, SMC1A, RAB14, HSPB6, EREG, PYCARD, PTGDS, PSEN1, ADCY10, PPFIA4, PHF6, NTNG1, DET1, CD5, AKAP8,
REG3G, CENPS, ORC6, COMMD3, RIN3, SLC35F2, TPD52L2, LRP6, CEBPZ, GPBP1, CD84, GEMIN6, SIAE, IGF2BP2, NDUFB9, NDUFB4, MYL4, SUMF1, PBX3, ASCC3, SLCO4C1, SNAP23, MED10, SART1, SLC25A45,
ZBTB43, SPINK5, LRRC8D, AKAP5, TM6SF2, FAM43A, BICD2, SLC9A7, ORC4, L3MBTL3, LYPLAL1, RPL26, ZNF329, CACNA2D1, ANXA4, PCSK6, FBP1, HSD17B12, TPM2, TBL1XR1, RGS1, NFKBIE, QSOX1, ANK3, H2BC21,
RPS6KA5, NAB2, LAPTM5, DUSP2, EPB41, DENND2B, CDC42EP2, ADCY8, EHMT1, MLYCD, SDCCAG8, DCPS, SULT1E1, PLCL1, MXRA7, TEAD1, EBPL, OBSL1, PDAP1, ATRNL1, RBCK1, DVL3, RFX5, CLIC3, ASAP1,
NGFR, RORB, GOLT1B, TAF1, USO1, SLC24A3, ARHGEF6, GRIK3, UCHL3, FEM1C, DGKZ, TENM2, RRP1B, COPZ2, NEB, MTHFS, SH3RF1, VARS1, PHKG2, ORAI1, KMT2E, TTC39B, QKI, SNX9, TRIM14,
PLIN5, FCGR1A, CCDC88A, GRHL1, GGCX, SCARA3, SAC3D1, GAPDHS, GNPDA1, TBC1D1, DYSF, NDUFV3, ACYP1, HEYL, SP110, GBP4, SELENOK, RNF151, MCUR1, CLDN18, ELP3, DALRD3, LIN54, PJVK, RPUSD1,
MAP3K7CL, CCDC15, FHIP1A, MINDY1, NUP188, SFSWAP, POLDIP3, ABHD17B, NAA40, HINFP, CHPF2, SLC33A2, ACTN1, SLC4A1, NTF3, CSAD, MMP7, PGM1, SLIT2, RXRG, UGT1A7, ENPEP, LIPA, BCL10, CCNL1,
HEY1, VEGFC, SMPD2, LAMB1, DCX, PLCD4, HS6ST2, CHRNA5, MRPL13, MRAS, PTGES3, OTUD7B, EHF, GRB14, KRT7, TMX1, ARL6IP5, PARPBP, GRIK1, OSER1, GNB3, SURF1, TTLL7, FOLR2, KCNJ8,
HCRTR1, LURAP1L, FPR1, KLK1, NPHP1, KIFAP3, SND1, C3AR1, ITGAE, CLMP, MND1, P2RY14, TRIM54, NUS1, OAZ1, WDR45, S100A14, APPL2, SH3YL1, SLC25A24, EBI3, PRKX, CCDC86, NDUFB3, GNG12,
TMEM100, PCBD1, SOX13, ADAMTS2, NETO2, GOLGA2, BBS9, TOX, CD320, DOK4, GPCPD1, MOSPD1, PHF14, FKBP3, CYP8B1, GJB2, GDA, TP53I3, ATP7B, CDC25A, HYOU1, ESD, RAC2, GRPEL1, ATP1B3,
NME2, PALLD, PDE4D, EPO, GLP1R, PTPN14, FKBP14, HMGB3, GNS, NACA, CHCHD3, TCEAL9, MRPL19, PNPO, CBX1, MTFR1, GPR19, RSL1D1, GNA11, ME2, LIMS1, MOXD1, UBR4, NELFE, IL18R1,
NCK1, CDK14, STX6, DTNB, MTAP, COXFA4, PPP4R3B, SH3BGRL3, CRLS1, RPLP2, EFNA5, SEPTIN2, PEX3, ZSWIM6, NPHP4, MTMR4, RERE, DDX18, RNF144B, HAVCR1, GDNF, RHOA, BDH1, H3-4, TP53INP1,
ADH7, DIO3, ZBTB20, BLM, ANKS1B, UBE2D4, ASB16, FSIP1, INO80D, KCNG4, VBP1, ZIC4, SCAMP4, NHLH2, LRRC27, OBSCN, SNAPC4, TMEM259, UGT3A1, TPK1, MED23, TMPRSS13, RNF32, KSR1, PLCH1,
ANTKMT, CBLN4, CCDC124, L1TD1, LSM12, CYB5D1, TYW3, ZNF521, CYS1, NAA25, MCF2, SLC27A6, MED18, TARS3, TAF1A, KIT, ADRB1, SERPINB5, DST, ERCC5, HDAC2, RAMP1, ANG, SLC39A4, ATP6V1A

Gene list: Atrophy
Link: http://ctdbase.org/detail.go?type=disease&acc=MESH:D001284
